Organism: Homo sapiens
Source: Harmonizome dataset GeneRIF Biological Term Annotations
Set type: biological term
Association: gene-biological term associations from literature-supported statements describing functions of genes
Measurement: association by literature curation

Genes (50):
- EHMT1 (euchromatic histone lysine methyltransferase 1)
- CDKN2B (cyclin dependent kinase inhibitor 2B)
- CDKN2B-AS1 (CDKN2B and CDKN2A antisense cis and trans regulatory RNA 1)
- SET (SET nuclear proto-oncogene)
- KMT5A (lysine methyltransferase 5A)
- CBX2 (chromobox 2)
- EZH2 (enhancer of zeste 2 polycomb repressive complex 2 subunit)
- REST (RE1 silencing transcription factor)
- NSD1 (nuclear receptor binding SET domain protein 1)
- NSD2 (nuclear receptor binding SET domain protein 2)
- CBX4 (chromobox 4)
- PRMT5 (protein arginine methyltransferase 5)
- HIC1 (HIC ZBTB transcriptional repressor 1)
- MIR101-1 (microRNA 101-1)
- VSX2 (visual system homeobox 2)
- CIITA (class II major histocompatibility complex transactivator)
- UTF1 (undifferentiated embryonic cell transcription factor 1)
- HOTAIR (HOX transcript antisense RNA)
- GATA2 (GATA binding protein 2)
- IRF8 (interferon regulatory factor 8)
- APTR (Alu-mediated CDKN1A/p21 transcriptional regulator)
- ASXL1 (ASXL transcriptional regulator 1)
- BRCA1 (BRCA1 DNA repair associated)
- EED (embryonic ectoderm development)
- CDYL (chromodomain Y like)
- CXCL12 (C-X-C motif chemokine ligand 12)
- PRKCA (protein kinase C alpha)
- ZBTB16 (zinc finger and BTB domain containing 16)
- PHF1 (PHD finger protein 1)
- PHF19 (PHD finger protein 19)
- MYC (MYC proto-oncogene, bHLH transcription factor)
- RB1 (RB transcriptional corepressor 1)
- CDH6 (cadherin 6)
- BLACAT1 (BLACAT1 overlapping LEMD1 locus)
- HOXA9 (homeobox A9)
- ASH1L (ASH1 like histone lysine methyltransferase)
- RBL2 (RB transcriptional corepressor like 2)
- PJA1 (praja ring finger ubiquitin ligase 1)
- JARID2 (jumonji and AT-rich interaction domain containing 2)
- PRDM14 (PR/SET domain 14)
- CTCF (CCCTC-binding factor)
- SUZ12 (SUZ12 polycomb repressive complex 2 subunit)
- SETD2 (SET domain containing 2, histone lysine methyltransferase)
- ID2 (inhibitor of DNA binding 2)
- IGF2 (insulin like growth factor 2)
- XIST (X inactive specific transcript)
- CDKN1A (cyclin dependent kinase inhibitor 1A)
- EHMT2 (euchromatic histone lysine methyltransferase 2)
- H3-3A (H3.3 histone A)
- KDM1A (lysine demethylase 1A)

Set: prc2
